ZNF276
Homo sapiens, miEAA, miRTarBase mature

microRNAs (10):
- hsa-miR-1303
- hsa-miR-149-5p
- hsa-miR-3149
- hsa-miR-411-5p
- hsa-miR-4735-5p
- hsa-miR-4775
- hsa-miR-483-5p
- hsa-miR-590-3p
- hsa-miR-6832-5p
- hsa-miR-92a-3p
